# Gcm1 (glial cells missing homolog 1)

Organism: Mus musculus
Source: DoRothEA, low-confidence levels D and E
Confidence scale: A (highest, curated) to E (lowest, predicted from motifs or co-expression)

Confidence E, positive mode of regulation (409):
4930579G24Rik A1bg Abcb8 Acadm Acap3 Adam18 Adap2 Adipor1 Adra1d Adra2c Ak3 Akap7 Alkal2 Alkbh8 Ampd1 Ano7 Ano9 Anxa8 Aopep Aplp1 Arap1 Arhgap33 Arhgef10 Arhgef10l Arpin
Asb3 Atp13a2 Atp2b3 Atp8a2 Baalc Baiap2 Basp1 Baz2a BC003965 BC034090 BC035947 Bnc1 Bola2 Brat1 Brms1 Btbd3 Btg1 C1galt1 C2 Cables2 Cabs1 Camk2b Card19 Carmil3 Castor1
Ccdc137 Ccdc160 Ccdc88b Ccng2 Ccno Ccr7 Cd59a Cd59b Cdkl1 Celf1 Cenpu Cep68 Cercam Cers4 Cfap210 Cflar Chkb Chrm1 Chtf18 Chuk Clcn7 Cnga1 Col4a6 Copz2 Coro6
Crhr2 Crtc3 Csn3 Ctse Cxxc1 D130043K22Rik Dctd Dedd Depdc1a Dffa Dhcr24 Dhps Dhrs1 Dhrs13 Dhrs7b Diaph2 Diaph3 Dip2a Dlg4 Dlk1 Dnaaf5 Dnah3 Dnajc6 Dnlz Dnttip1
Dock2 Dock3 Dock6 Dock9 Draxin Dusp7 Echdc1 Efcab3 Egr1 Elmo2 Elovl5 Elovl6 Emilin1 Endog Enthd1 Eny2 Epdr1 Epha8 Ephx3 Eps8l2 Ercc4 Erlec1 Eva1c Evi5l F10
Fam163a Fam167a Fam184b Fbxl20 Fes Fgf17 Fggy Gal3st3 Garnl3 Gba2 Gls Gnb2 Gngt1 Golga7b Gpld1 Gpt Grpel2 Has1 Hcar1 Helt Hes7 Higd1b Hipk2 Homer3 Hsd3b7
Hspb1 Hyal5 Iba57 Iffo2 Ift88 Igdcc3 Igfbp2 Il18r1 Inava Ipo11 Itga7 Itprip Jam2 Jmjd7 Kalrn Kcnip3 Kcnk13 Kcnq4 Kctd7 Kirrel2 Klhl23 Klhl4 Krt7 Lama5 Lasp1
Ldb3 Ldlrad3 Lin54 Lin7a Lins1 Lmf1 Lmo7 Lmtk3 Lrrk1 Lrtm2 Lsmem1 Lyn Lzts1 Mad2l2 Maoa Mapre2 Mark4 Mbp Meis1 Metrnl Mfap1a Mfap1b Mfap2 Mfsd2a Mgat3
Mgll Mib2 Mink1 Mknk1 Mmp9 Mmrn1 Mnx1 Mob2 Mob3c Mob4 Mospd1 Mpp1 Mrnip Mroh1 Mroh2b Mrps16 Mylk3 Myo15a Ncald Ndst2 Ndufaf5 Neo1 Nkain2 Nme4 Npl
Npr1 Nrarp Nsmf Nxn Oaz1 Or2t44 Or56a3 Or56a3b Osbpl6 Oxld1 Oxt Pacc1 Pacsin1 Pcbd2 Pdcd1 Pdcd2 Pde4a Pde4d Pde6h Pdlim2 Pdlim7 Pdzrn4 Pemt Pfkp Pgf
Phospho2 Piezo1 Pigt Pik3cd Pink1 Pjvk Pkd1 Pkd1l2 Pkmyt1 Pla2g4b Plekhd1 Plekhm1 Plppr3 Plxnb1 Pop1 Ppp2r2c Prdm6 Prdm8 Prkch Prkra Prr27 Prss1 Prss2 Prss3 Psmc4
Ptpa Ptpn21 Ptpn3 Pygo1 Qrich1 Rab11fip5 Rabgef1 Rai14 Rasgrf1 Rbbp8 Rgp1 Rgs6 Rida Rin3 Rnf44 Rpl30 Rpl37 Rps2 Rps27rt Rptor Rpusd1 Rspo4 Rtn1 Runx1 Runx1t1
Runx3 Scn4b Scnn1g Scrn1 Sctr Sdc1 Sel1l Sh3glb2 Sh3tc1 Sinhcaf Slc12a6 Slc16a1 Slc1a1 Slc24a1 Slc25a23 Slc25a24 Slc25a34 Slc39a3 Slc45a1 Slc6a7 Slc6a9 Slc72a1 Slu7 Smdt1 Smg9
Smim8 Smug1 Spam1 Speg Spin1 Spock1 Sppl2b Sptan1 Srsf6 St6gal1 St6galnac4 Stc2 Swt1 Syn3 Syna Synb Syt6 Tacc3 Taf6l Tbx3 Tbxas1 Tcaf2 Tcf24 Tes Tet2
Tfap2e Th Thsd4 Thsd7b Tldc2 Tlx3 Tm7sf3 Tmc4 Tmed2 Tmem114 Tmem129 Tmem130 Tmem45b Tmem63b Tmem63c Tmem9 Tnk1 Trim3 Trmt1l Trps1 Try10 Try4 Try5 Ttc17 Ube2g2
Ubtf Ubxn8 Uncx Usp9y Vegfb Vldlr Wdr27 Wfdc3 Wnt2b Wsb2 Wwc2 Yes1 Zbtb1 Zc3h10 Zdhhc5 Zfp407 Zfp438 Zfp458 Zfp459 Zfp469 Zfp516 Zfp597 Zfp667 Zfp712 Zfp729a
Zfp729b Zfp748 Zfp759 Zfp78 Zgpat Zkscan5 Zpbp Zscan20 Zscan25
